# regulation of imaginal disc-derived wing size

Organism: Drosophila melanogaster
Source: Gene Ontology annotations
Aspect: biological process
Evidence codes: IGI genetic interaction; IMP mutant phenotype

Any process that modulates the size of an imaginal disc-derived wing.

Genes annotated directly (12):
- daw (dawdle): involved in, IMP PMID:23485686
- Pal1 (Peptidyl-alpha-hydroxyglycine-alpha-amidating lyase 1): involved in, IMP PMID:26190146
- Smox (Smad on X): involved in, IMP PMID:23485686
- nw (narrow): involved in, IMP PMID:26190146
- dpy (dumpy): involved in, IMP PMID:26190146
- p115 (p115): involved in, IMP PMID:28396045
- myo (myoglianin): involved in, IMP PMID:23485686
- Phm (Peptidylglycine-alpha-hydroxylating monooxygenase): involved in, IMP PMID:26190146
- babo (baboon): involved in, IMP PMID:23485686
- Grasp65 (Grasp65): involved in, IGI with Grasp65 PMID:28396045
- Actbeta (Activin-beta): involved in, IMP PMID:23485686
- mav (maverick): involved in, IMP PMID:23485686

Further genes annotated to more specific terms (2):
- Osi17 (Osiris 17)
- smp-30 (Senescence marker protein-30)

Identifier: GO:0044719
Parent terms: is a regulation of anatomical structure size; part of imaginal disc-derived wing morphogenesis
Child terms with annotated genes: negative regulation of imaginal disc-derived wing size (1); positive regulation of imaginal disc-derived wing size (1)
